protein import (GO:0017038)
Mus musculus, miEAA, GO Annotations indirect mature

microRNAs (7):
- mmu-miR-10b-5p
- mmu-miR-10a-5p
- mmu-miR-129-5p
- mmu-miR-504-5p
- mmu-miR-686
- mmu-miR-15a-5p
- mmu-miR-301b-3p
